Head and Neck Neoplasms
Homo sapiens, DisGeNET, curated associations

UMLS: C0018671
Class: Neoplastic Process

Associated genes (33):
- EGFR (epidermal growth factor receptor): score 0.63; CGI, CTD; 3 papers
- TP53 (tumor protein p53): score 0.50; CGI; 0 papers
- FGFR2 (fibroblast growth factor receptor 2): score 0.40; CGI; 0 papers
- PIK3CA (phosphatidylinositol-4,5-bisphosphate 3-kinase catalytic subunit alpha): score 0.40; CGI; 0 papers
- BCL2L1 (BCL2 like 1): score 0.31; CTD; 1 papers
- ERBB3 (erb-b2 receptor tyrosine kinase 3): score 0.31; CGI; 0 papers
- RAD51 (RAD51 recombinase): score 0.31; CTD; 1 papers
- RARB (retinoic acid receptor beta): score 0.31; CTD; 1 papers
- XRCC3 (X-ray repair cross complementing 3): score 0.31; CTD; 1 papers
- AREG (amphiregulin): score 0.30; CTD; 1 papers
- BCL2 (BCL2 apoptosis regulator): score 0.30; CTD; 1 papers
- CEBPA (CCAAT enhancer binding protein alpha): score 0.30; CTD; 1 papers
- CSF3 (colony stimulating factor 3): score 0.30; CTD; 1 papers
- CYLD (CYLD lysine 63 deubiquitinase): score 0.30; CGI; 0 papers
- DPYD (dihydropyrimidine dehydrogenase): score 0.30; CTD; 1 papers
- ERBB2 (erb-b2 receptor tyrosine kinase 2): score 0.30; CGI; 0 papers
- FAT1 (FAT atypical cadherin 1): score 0.30; CTD; 1 papers
- FGFR1 (fibroblast growth factor receptor 1): score 0.30; CGI; 0 papers
- GPX1 (glutathione peroxidase 1): score 0.30; CTD; 1 papers
- GRP (gastrin releasing peptide): score 0.30; CTD; 1 papers
- MAL (mal, T cell differentiation protein (MAL blood group)): score 0.30; CTD; 1 papers
- PIK3CB (phosphatidylinositol-4,5-bisphosphate 3-kinase catalytic subunit beta): score 0.30; CGI; 0 papers
- MAPK1 (mitogen-activated protein kinase 1): score 0.30; CTD; 1 papers
- MAPK3 (mitogen-activated protein kinase 3): score 0.30; CTD; 1 papers
- STAT6 (signal transducer and activator of transcription 6): score 0.30; CTD; 1 papers
- TGFA (transforming growth factor alpha): score 0.30; CTD; 1 papers
- TYMS (thymidylate synthetase): score 0.30; CTD; 1 papers
- UROD (uroporphyrinogen decarboxylase): score 0.30; CTD; 1 papers
- VEGFA (vascular endothelial growth factor A): score 0.30; CTD; 1 papers
- BAP1 (BRCA1 associated deubiquitinase 1): score 0.30; CTD; 1 papers
- APOBEC3B (apolipoprotein B mRNA editing enzyme catalytic subunit 3B): score 0.30; CTD; 1 papers
- PRAME (PRAME nuclear receptor transcriptional regulator): score 0.30; CTD; 1 papers
- CDC73 (cell division cycle 73): score 0.30; CGI; 0 papers
